# NHLH1 (nescient helix-loop-helix 1)

Organism: Homo sapiens
Source: ChEA3 tissue library, ovary
Content: genes co-expressed with the factor in samples of this tissue

Co-expressed genes (300):
RP11-624D20.1, CHRM1, AC073135.8, CICP6, RP11-460G11.2, OR4A7P, RP11-504E21.1, RP11-758H6.1, SSR1P2, GALP, RPSAP68, OR4A43P, MLECP1, RP11-485B17.10, IGHV3-75, RP11-391J13.1, HMGB1P17, H3P38, THAP12P4, RP11-323K10.1, RP6-127F18.2, CTD-2593A12.3, RP11-400G3.3, ACTG1P23, ADAM20P3,
MAPRE1P1, RP11-210K20.6, DHRS7C, OR7E26P, RP11-560B16.5, RP11-487I5.4, EI24P3, SAP18P3, NECAP1P2, HNRNPKP1, MTHFD2P7, ASS1P5, AL590763.5, BRD9P1, AP001425.14, MBL3P, OR4D5, RP11-216N21.1, IGHV1OR16-2, OR7E35P, CCKAR, CTD-2299E8.1, TCEAL5, CTD-2315A10.2, RP11-25J3.2,
MTATP6P4, AC005040.3, OR56A7P, RP11-187E13.3, HNRNPLP1, RP11-430G17.1, CTC-490E21.13, RP11-420O16.2, AC005307.3, MAGEE2, RP11-1167A19.6, DDX11L8, RP11-383G6.4, CNPY1, MIPEPP1, RP11-777B9.1, API5P1, HMGB3P11, RP11-440D17.2, RP11-608O8.2, IGKV1D-42, RP11-794C22.2, MAGEB10, SMIM2, RP11-465I4.3,
RP11-629F19.1, AC241377.1, PEBP4, HTR5BP, RP11-546B8.3, TCERG1L, RP3-486D24.1, RP11-345E19.2, CFAP65, OR7E59P, OR3A3, OPRPN, HNRNPA1P28, FAAP24, SPACA5, XRCC6P2, HMGB3P22, RP11-737O24.3, RP11-318K12.1, RCBTB2P1, OR7A3P, SIGLECL1, FOXN1, KRT18P55, RGSL1,
RP11-1003J3.1, RP11-314N2.2, SEPTIN12, RP11-497J7.4, ARHGAP23P1, RPS4XP14, AC007237.2, IQUB, ACTG1P4, RP11-484L7.1, RP1-13D10.2, SNX29P2, CHRM5, SNX18P7, NIPSNAP3B, RP11-306I1.1, SLC44A3, RPL36AP48, PGBD4P2, MISFA, RPL3P8, MDGA2, PRAMEF18, TRAV10, SUCLA2P2,
NBPF22P, SIGLEC9, KRT16P1, INCA1, ROPN1B, GAPDHP24, FAM149B1P1, RPL12P6, RUNDC3A, RP3-391O22.3, RP11-2I17.1, MTCO3P16, RP11-277J24.1, PKD1L3, RP11-123C21.2, RP11-346I3.2, KCNS2, RP11-257K9.8, CLEC1B, WDR93, CDH9, RLN3, CSAG2, RP4-701O16.5, ASB4,
PRAMEF1, RP11-65N13.6, TEX26, RP3-406C18.2, SLC10A2, SRRM4, UPP2, MOXD2P, ST13P11, AC074141.3, PROX1, KRT18P54, RP11-631M21.7, AKIP1, LY9, MUC22, VN1R21P, DBIL5P2, SRRM5, MYL6P4, FAM231B, HNRNPA1P40, MKRN3, RP11-147B8.4, RPL3L,
PLA2G1B, UGT3A1, POLR2J2, TAC1, RP11-350G24.2, TTLL2, GXYLT1P3, CICP9, GXYLT1P4, BRCC3P1, RELCH, GPR42, RP11-224O19.4, UGT1A11P, RP11-775J23.2, CPNE9, RP11-231P20.6, OR3B1P, RP11-212D19.5, RGS14, KCNH7, GOLGA6L22, CACNA1I, LRTM2, PPP1R17,
KANK3, NOX5, RP11-15G8.1, ACTL11P, FNBP1P1, RP11-106J23.1, CPA1, SPATA4, POTED, CCDC77, FABP7, LRRC14B, RPA4, KRT18P14, PSD, GDNF, AC079753.5, SCRG1, RABL2B, RP11-122L4.2, HCRTR2, SERPINA12, KLRK1, TXLNG, DDO,
CSAG3, RP11-452D2.2, DPRX, IQCF3, TTLL13, PLAC8L1, ERHP1, INSC, RP11-192M23.1, RP11-24B13.2, RP11-381O7.3, RPSAP41, RP11-334L9.1, CEACAM7, AC004980.10, GAPDHP58, PRSS45P, GCSAM, TSTD3P, TAS2R13, BRSK1, RPL7P28, CDRT15P5, VDAC1P2, ADRA2B,
TMEM191C, RP11-153I24.5, UPF2, RP11-177A2.5, VIT, RP11-32B5.1, LLNLR-285B5.1, RBMX2P5, PRSS1, RP11-398A8.1, CERS3, RP11-4K3__A.3, RGR, OR1AB1P, GNG7, RP11-780M14.1, POM121L4P, INSL4, ZNF766, DDX11L16, CTB-23I7.3, AC073065.3, ZNF578, ANKRD62, CCDC148,
CTD-2349B8.1, SLC17A1, FTHL17, CNN2P12, ADCY2, SUMO2P1, KCNH1, AC026150.6, CASP14, AC022153.1, RP11-310N16.1, KMT5AP1, ARHGAP15, ANKRD60, GEN1, TEN1-CDK3, RP11-325P15.1, SLC15A1, GUSBP8, FXNP2, PRR5, LAT, TNFRSF10A, CDCP2, LZTFL1
